GO term: negative regulation of cytoplasmic translational elongation
Species: Rattus norvegicus
Database: Gene Ontology annotations
Description: Any process that stops, prevents or reduces the frequency, rate or extent of cytoplasmic translational elongation.
Identifier: GO:1900248
Synonyms: down regulation of cytoplasmic translational elongation; down-regulation of cytoplasmic translational elongation; downregulation of cytoplasmic translational elongation
Parent terms: is a negative regulation of translational elongation; is a regulation of cytoplasmic translational elongation; is a negative regulation of cytoplasmic translation
Regulates: negatively regulates cytoplasmic translational elongation
Aspect: biological process
Evidence codes: ISO sequence orthology

Genes annotated directly (1):
- Cpeb3 (cytoplasmic polyadenylation element binding protein 3): involved in, ISO
